# DG(14:0/0:0/20:5n3)

Organism: Homo sapiens
Source: Harmonizome dataset HMDB Metabolites of Enzymes
Set type: metabolite
Association: protein-metabolite associations by manual literature curation
Measurement: association by literature curation

Genes (108):
PRKCZ, PLCD3, LPL, PNLIPRP2, PLPP3, PLCB3, UNC13B, PLCD1, PLCE1, PLCG2, AWAT2, PLPP1, DGAT2, ROCK2, UNC13A, PNLIPRP3, PNPLA2, VAV2, DGKH, PLCD4, AGK, DAGLA, PCYT1A, DGKD, MOGAT1,
DGKK, CHPT1, CDC42BPB, PRKCE, SLC27A1, PRKCQ, PRKCD, VAV3, DGKB, TNS2, LIPG, DGAT1, RASGRP4, GMIP, SGMS2, KSR1, PLCG1, PLCB1, PRKCA, CDC42BPA, DAGLB, DGAT2L6, TRPC3, PRKD2, MYO9B,
DGKA, PLEKHM3, DGKQ, AWAT1, PNLIPRP1, KSR2, PRKD1, AKAP13, UNC13C, CDS1, PLCZ1, DGKE, LIPF, RAPGEF2, RAF1, PRKCI, MOGAT3, CDIPT, PNLIP, PLCB2, RASGRP1, PNPLA4, DEF8, RASGRP2, SGMS1,
ARAF, CEL, BRAF, RASSF1, PRKD3, PLPP2, PRKCH, PLCB4, ARHGAP29, PITPNM1, TRPC7, PLCH2, DGKI, LIPC, PGS1, PLCH1, STAC3, ARHGAP45, ROCK1, PRKCG, MOGAT2, PNPLA3, TRPC6, DGKG, CDS2,
ARHGEF2, ARHGEF28, CIT, PLEKHM1, LIPE, GAL3ST1, CDC42BPG, PRKCB

Link: http://www.hmdb.ca/metabolites/HMDB55978
